# response to vitamin

Organism: Homo sapiens
Source: Harmonizome dataset GO Biological Process Annotations 2025
Set type: biological process
Association: gene-biological process associations from curated gene annotations
Measurement: association by literature curation

Any process that results in a change in state or activity of a cell or an organism (in terms of movement, secretion, enzyme production, gene expression, etc.) as a result of a vitamin stimulus. (Gene Ontology, GO_0033273)

Genes (9):
ALPL BGLAP AQP3 CYP27B1 CXXC1 CDKN2D CYP24A1 HLCS KYNU

Link: http://amigo.geneontology.org/amigo/term/GO:0033273
